Organism: Mus musculus
Source: miEAA, miRWalk GO mature

microRNAs (6):
mmu-miR-124-3p, mmu-miR-181a-5p, mmu-miR-19b-3p, mmu-miR-24-3p, mmu-miR-301b-3p, mmu-miR-362-5p

microRNA set: GO0006164 purine nucleotide biosynthetic process
